Organism: Homo sapiens
Source: Enrichr library DSigDB
Set type: genes related to a drug: targets, kinase assay hits, perturbation signatures and literature links
Resource: http://tanlab.ucdenver.edu/DSigDB/DSigDBv1.0/

Genes (19):
KCNH2, ESR2, ACVR1C, PDGFRB, ERBB3, ACVRL1, CYP2B6, NFE2L2, ESR1, CREBBP, CYP3A4, NR1I2, ALK, PDGFRA, PTGS2, CYP19A1, AR, KIT, NR3C1

Set: p,p'-DDD CTD 00005753
